microRNA set: protein localization to endoplasmic reticulum tubular network (GO:1903420)
Species: Homo sapiens
Database: miEAA, GO Annotations indirect mature

microRNAs (14):
- hsa-let-7f-5p
- hsa-miR-519d-3p
- hsa-miR-20b-5p
- hsa-miR-93-5p
- hsa-miR-377-3p
- hsa-miR-17-5p
- hsa-miR-485-5p
- hsa-miR-20a-5p
- hsa-miR-106b-5p
- hsa-miR-485-3p
- hsa-miR-193b-3p
- hsa-let-7b-5p
- hsa-let-7a-5p
- hsa-miR-7-5p
